ML-3375
Homo sapiens, Probes & Drugs

Targets (4):
- MAPK11 (mitogen-activated protein kinase 11): biochemical pActivity 6.06; cellular pActivity 6.05
- MAPK12 (mitogen-activated protein kinase 12): biochemical pActivity 6.06; cellular pActivity 6.05
- MAPK13 (mitogen-activated protein kinase 13): biochemical pActivity 6.06; cellular pActivity 6.05
- MAPK14 (mitogen-activated protein kinase 14): biochemical pActivity 6.2
